retinitis pigmentosa 76
Homo sapiens, Rat Genome Database disease ontology annotations

A retinitis pigmentosa that has material basis in homozygous or compound heterozygous mutation in the POMGNT1 gene on chromosome 1p34.

Identifier: DOID:0061103
Synonyms: RP76
Parent terms: is a autosomal recessive disease; is a retinitis pigmentosa
Evidence codes: IAGP association of genotype and phenotype

Genes annotated directly (1):
- POMGNT1 (protein O-linked mannose N-acetylglucosaminyltransferase 1 (beta 1,2-)): IAGP from OMIM; IAGP from ClinVar PMID:25741868
